Tdrd3-top3b type ia topoisomerase complex (TDRD3-TOP3B)
Drosophila melanogaster, FlyBase gene groups

Identifier: FBgg0001994

Members (2):
- Tdrd3 (Tudor domain containing 3)
- Top3beta (Topoisomerase 3beta)
